Organism: Homo sapiens
Source: GeneSigDB
Tissue: Colon
Study organism: Human
Platform: affy_HG-U95Av2
Source paper: PMID 17982488, TableS2b1

Genes (11):
PEPD ST3GAL4 MMP17 TP53 GPR3 H3C11 FTL RHCE PCNA SLC28A2 ASB4

Signature: Colon_Scian08_11genes
Table S2b Genes up-regulated by WT p53 and down-regulated by p73 beta
